# Vibrio Vulnificus Infection

Organism: Homo sapiens
Source: Rat Genome Database disease ontology annotations
Evidence codes: ISO sequence orthology

Genes annotated directly (3):
- TLR4 (toll like receptor 4): treatment, ISO PMID:19781370
- IL6 (interleukin 6): treatment, ISO PMID:19781370
- TLR2 (toll like receptor 2): treatment, ISO PMID:19781370

Identifier: DOID:9000471
Parent terms: is a Vibrio Infections
